Set: site of DNA damage (GO:0090734)
Species: Caenorhabditis elegans
Database: WormEnrichr library GO Cellular Component GeneRIF
Set type: genes linked to the term through PubMed papers that mention both

Genes (13):
- apn-1 (Apurinic-apyrimidinic endonuclease)
- cep-1 (Transcription factor cep-1)
- coh-3 (Rad21/Rec8-like protein C-terminal eukaryotic domain-containing protein)
- coh-4 (Rad21/Rec8-like protein C-terminal eukaryotic domain-containing protein)
- cosa-1 (Cyclin N-terminal domain-containing protein)
- crn-4 (3'-5' exonuclease crn-4)
- crn-5 (Exosome complex component RRP46 homolog)
- exo-3 (DNA-(apurinic or apyrimidinic site) endonuclease;exodeoxyribonuclease III)
- ifb-1 (Intermediate filament protein ifb-1)
- otub-1 (Ubiquitin thioesterase otubain-like)
- ref-1 (Regulator of fusion ref-1)
- set-2 (Histone-lysine N-methyltransferase set-2)
- trx-1 (Thioredoxin-1)
